Gene set: VI (part 1 of 2)
Species: Homo sapiens
Database: Harmonizome dataset Allen Brain Atlas Adult Human Brain Tissue Gene Expression Profiles
Set type: tissue
Association: gene-tissue associations by differential expression of gene across tissues
Measurement: gene expression by microarray

High expression (2378):
NACA2, KRTAP6-2, GJA5, ZNF354C, TIMM9, ZBTB22, MYL4, VHRT, HPX, NCR3, RAB5B, RXFP4, THPO, FCRL6, RAG1, MED7, FGF20, NAXD, VEGFD, RPL14, CYB5A, TMSB15A, RPL22, PLK4, LGALS12,
RNF183, FKBP3, PLEKHG6, KLHL29, LIPI, MSTN, MBIP, MED6, TFB2M, TRIM4, SFTPA1, SERTAD3, ERCC6L2-AS1, TPRKB, CCDC59, SPAM1, LINC00847, NUP35, PCSK9, LACTBL1, BLOC1S4, CCNQP1, KDM8, PUS3, ZNF90,
H4C14, RPL34, LOC439933, CGRRF1, CAPN14, LOC100286946, MRAP2, RNFT1, SVBP, ZUP1, SLIRP-OT1, MGARP, STMND1, TRMT1L, RPL26, RPL37A, HSD17B11, LIN9, BANK1, ADGRF1, POLR2I, ESYT3, LSM6, RAD51AP2, LRTM3,
PIP5KL1, BMP4, FCAMR, NACA, KRTAP26-1, VPS37A, TTK, RPL12, SMPDL3A, MRPL39, ZNF200, SNHG29, MIX23, KNG1, RIPK3, PDSS1, STPG4, RPL7, TRIM62, GRIA4, AREL1, MMP9, ALG10, GPN3, LXN,
H1-3, RPL9, C18ORF21, NRK, GUCA2B, TIMM21, PMS1, SRFBP1, SMPDL3B, ZKSCAN7, LINC01205, PRIM1, ZNF473, HACD1, POLR3C, FAM180A, KLHL31, STAC3, TMCO2, COG3, CAMP, ENO3, STK17B, ARHGEF33, HTR5A,
CXCR2P1, HNRNPA1L2, RBFA, TP53TG3, S100A7, TTBK1, FAM110B, ZNF525, LOC729141, IER3IP1, WHAMM, EIF3E, MRPS31, H2AC8, B4GALT4, RAB33B, SCNM1, LOC100132644, VPS29, POLR2H, PDCD2, CROCCP3, IL17RE, SAMD10, TEX30,
MYMK, RPL17, SPACA1, DNAAF2, FANCE, MRGPRF, CLP1, LOC646127, PPP4C, SCX, SPRR1A, RNF207, ZNF223, RPL11, CGGBP1, HMCN1, PRSS33, ZNF747, CASP12, APOBR, MAF, CTBP2P5, CBY3, CWC22, CD28,
TBL2, RBMXL1, RPS27A, CCNA2, KRT10, PRDX3, THAP1, RPAP2, PIGH, MAIP1, MEX3A, ZNF823, ADAMDEC1, HELQ, CNEP1R1, RIPPLY2, H3-4, POLB, SNRPE, KRTAP4-4, IRS1, LOC440180, SYF2, H4C8, ZNF583,
RPS11, MTRF1, PRSS38, TMSB15B, SLC52A1, GIN1, MSX2P1, PIN4, H2AC21, SELENOK, MACROH2A2, MIRLET7BHG, RSL24D1, KIF2C, H3C11, PGCKA1, BLM, RETN, ELP5, CDC26, LINC01003, ZNF267, EAPP, MED30, GNPDA2,
KLK3, SUN5, ZBTB10, KCND2, RPS7, CHRNA10, ZNF132, BCL2L15, TNF, CHIC2, ANGPTL7, LOC100128816, SUZ12, EIF1AX, TUBE1, KLK8, MARVELD3, TBC1D9, LOC100129104, ZNF124, OPN1LW, PTX3, POLR1H, SH3BP1, MRPL46,
H4C13, COMMD3, GINS1, SMYD3, HP1BP3, NKAPD1, OR51G2, TSPAN1, ANKRD49, BCCIP, CNTN6, ZNF625, PSMD6, ZNF638, MBD4, YEATS4, SPATA7, SIGMAR1, ZDHHC2, RAB23, LGALSL, USP1, ILKAP, PARGP1, CPLX4,
METTL25, HNRNPA1P60, RNF138, ICMT, SULT1A3, ANKRD36B, EPB41L4A-AS1, H3C1, CPN2, RAD23B, LYPLA1, POLE3, LYSMD1, SECTM1, LOC100130700, NR6A1, LOC100129492, FSAF1, ABHD18, POGLUT2, KLRG1, ZNF669, ESPN, SCAND3, OTOP3,
TDP2, SRGAP2C, LRRC37A16P, RPL15, RPL5, ZNF57, MNS1, WFIKKN1, LINGO3, RBM41, FABP7, PRR3, GKAP1, NOD2, POLR2D, ZSWIM5, TERF1, SUMO2, UTP18, MYRFL, C1QTNF3, IGF2BP2, LOC100129478, LOC100128239, ZNF561,
PHC1, RRN3P1, ASPH, DUSP11, SLC33A1, ZNF140, GPR137C, ST20, EIF2B3, PCDHGB3, XAGE3, PARD6B, ZCCHC9, TFAM, SMIM8, CLEC4M, FZD10-AS1, CCDC148, METTL13, ZNF202, SCLT1, XIST, MSRA, LOC338667, INTS8,
LRRC37A3, LYSMD3, IGFL3, CCT2, BEND7, MICA, C5orf46, TADA2A, NOA1, TSNARE1, WDCP, RPP21, OSGEPL1, MCM3AP-AS1, C10orf95, ZNF830, TRIM55, WFDC5, PARL, KCTD6, CRHR1, FLJ20712, YRDC, RPS4X, AFG2B,
SLC13A4, TNFSF9, BDKRB1, ZNF586, SEC22A, H4C2, POLR1D, SPAG4, ZNF596, FNDC11, MAGOH, FIMP1, SEBOX, ZNF28, NEUROG2, CHMP5, KIN, ZNF550, CDKN1B, APBA3, LOC648771, PPP1CC, ARHGAP4, LRCH1, LPAR2,
ZNF154, NEMF, INSM1, H3C6, SYCN, RNF103, RPS21, RPL24, GPHRB, ALS2CL, MORF4, XKR8, LAMTOR5, HDX, TIMP4, HNRNPH1, PTBP2, CEACAM7, LIF, MAB21L4, ZNF468, ALDH1A1, RBM45, MKNK2, AKAIN1,
CCT4, SINHCAF, LGALS3, BDKRB2, HNRNPA1P33, TTC33, SAV1, BARHL1, H2AC4, VSIG8, ZNF529, TTTY6B, ZNF876P, CA4, CLCNKA, RBIS, IQCC, SLC9A3-OT1, DEK, ZNF799, SLF1, RPL10A, KRTAP5-11, ROR1, LOC649294,
GRM1, MB21D2, MPHOSPH9, DSCC1, PPP1R17, CYP2A13, PLA2G2C, SUMO1, ZNF709, CASP2, RBAK, ATP5MG, ATP4A, RPL23AP32, NRIP1, PGM2, DCAF10, DEDD, SRSF7, GDPD1, CD209, PDZK1, SNHG10, CARD17P, KRT34,
ZNF782, MFSD2B, SMAD4, DUSP10, ANAPC16, CPEB4, ZNF496, ZBED5, ZDHHC21, SFPQ, ESPNL, MYNN, MTMR8, PIK3R3, ZNF630, FUT1, UCN3, GSTA1, RBM7, ADAMTS2, ZNF784, FASTKD1, IFT38, ZNF419, HOXD9,
MGAT2, ZNF879, KRTAP4-5, CCDC110, TBC1D23, TCL1A, CYB5R4, FAM241B, AS3MT, SUV39H2, DIXDC1, APOO, LIN7C, ACTL9, SMIM13, MARK3, SMIM20, COQ10B, ABHD6, ZNG1E, CFDP1, LINC02078, PLD5, MDK, PDK1,
RPS3, TATDN1, PRH1, PTEN, SS18L2, C15orf61, CNTLN, ATP23, GABRA6, BUB1B, GUCY2F, ANAPC10, ZNF479, ZNF578, SLC6A7, LOC284825, GIPC3, LOC100506282, TEFM, FLT3, MATCAP2, RFESD, HNRNPA1P12, FAM220A, LRIT2,
EED, TRAPPC2, PCIF1, SMNDC1, VIT, DENND4A, PAPPA2, PAXIP1-DT, RFC4, SYCP1, FBXO5, EIF2S2, PDLIM3, PRIMPOL, PSMB11, CDK8, HS3ST1, PSMA2, SMARCB1, TRIM65, TMEM51, USP45, HNRNPA1, TSKS, MRPL53,
LINC00619, OR5A2, COMMD5, B3GNT3, ADPRM, USP27X-DT, MTHFS, GEMIN2, SGCZ, DDX31, ZNF416, ZNF83, MOGAT2, MCMBP, FRAT1, CDHR2, CCNJ, TPTE, RPL21P44, PPIH, ZNF302, LINC00174, SNHG12, PCGF6, ZNF350,
BTNL2, ABHD13, RPS15, GAS5, SNHG8, SHPRH, KCTD14, OR8H3, PSMA1, ZIK1, RPS8, RABGGTB, LAMC2, CARMIL1, RPL17P50, NEU2, MIER1, RPS10, C4BPB, LSM5, GLYAT, MTPAP, ZNF552, VWC2, MAP3K21,
PCDHA9, PABIR1, GNG13, ZNF446, LCE2C, POLD3, UTS2R, SMCP, KRTAP4-3, ZNF433, DPEP1, H3P6, ALKBH1, ZNF528, ZNF519, STK17A, ATF1, WFDC1, H3-3A, SRSF4, PPM1D, UNC50, CCDC85C, RPS3A, NDUFB11,
HCG4, ZNF764, GRK5, H4C3, RSRC2, CBR3, LSMEM1, DRAM2, ZNF761, SYNDIG1, XBP1, TRMT61B, DYNAP, IP6K2, IDI1, COQ3, SPINT3, RPL6, YAE1, DNMT3B, ELP4, TAF2, PUS7L, NAA16, CELF5,
NAB1, LRRC38, LINC00900, USF1, SUMO1P1, SLC35A1, THAP7-AS1, ZBTB34, SNORD22, CADPS2, ZNF134, CNPY4, SAC3D1, ZBED4, RPL35A, FGF5, LSM1, SPATC1, VMA12, FAM184A, CAPN5, ZFAND1, DRICH1, ZC3H6, EXO5,
MED22, GPR83, TNIP3, C3orf38, OR2V2, ZC3H12A, TRIM40, KLC3, ACBD6, CCSER1, ANP32E, USP3, XIRP1, ZNF180, ZNF800, CEP76, PAIP2, PCP2, PPBP, RIC3, RCOR1, GALNT13, RRS1, CCNG2, MSGN1,
RPL13AP3, LYSET, ZNF547, SLC22A20P, PYDC1, PAPOLB, CDC23, PCDHA13, HELLS, C6orf141, TRMT11, MTCL1, LINC00526, BLMH, AMMECR1L, C11orf58, LEF1-AS1, CSDC2, JAGN1, ZNF681, ANP32A, LINC00473, EPHA1, ANP32AP1, DGCR5,
CHAD, RYK, BEND3P3, CA8, NHERF1, DDX39B, ZNF320, FBXL5, ZNF160, PCMTD1, ZBTB41, EXOSC9, BCL2A1, LCMT2, NOXO1, C11orf52, GNPNAT1, PRR11, COG6, DPM3, BCAT2, RNU12-2P, CLPP, RPL22L1, CEP83-DT,
KHDRBS1, LOC440461, CARD16, KRT33B, KIFC1, RPIA, ZNF292, PLCXD3, KRTAP12-2, LINC00312, ARMS2, ETV2, PCNA, PKIB, CRTAM, NOVA1, CTRL, C17orf58, RBMX, MIS18A, GBGT1, LTBP3, KIAA1586, FAM76B, MAP3K9,
TMEM161B, DUSP5, CCZ1, LOC731157, TCAIM, FAM131B, ZNF222, ZGRF1, RAI2, ZNF343, PTPN20, ZIC2, SF3B6, HAUS1, TET1, API5, FAM13A, ATL2, SNHG17, ATP8B4, TIFA, LHFPL6, HELB, LOC441728, RNF2,
SIRT4, RNF216P1, CSPP1, FCN3, TMEM237, OR8B12, SMIM19, MYEF2, FAM238B, PWP1, DNAJC12, SLAIN2, OR2C1, IBSP, IGBP1, STK26, ANO1, PELI2, SH2D6, CAND1, ADAM9, ZNF382, PHOSPHO2, KRTAP21-2, ARMC8,
ILDR1, TCEANC, ORC5, SLC19A2, NMRK1, SCML2, LOC100128288, IRF2BP1, PRSS22, CASP3, GTF2A1, ZNF773, SLC9D1, HEXIM2, UBN2, NYNRIN, ADAMTS5, BFAR, ZNF549, KARS1, MPLKIP, ALPI, RCHY1, MPP7, NUDT8,
PLEKHO1, ANKAR, CD164L2, GFRA3, LAX1, ZNF789, H2BC5, ZNF34, OR2T1, EIF3D, HYLS1, GTF3C4, CDON, PRP4K, ELK3, SNHG1, SPOCD1, CHAMP1, LCLAT1, BAGE, CHRNA6, DDX46, ARID2, ABT1, GABPB1,
TM9SF2, B3GALNT2, ZSWIM1, RBM12, TBC1D22B, IL20RB, AGL, RPL8, GPBP1, EDEM2, ZNF738, LOC391322, INTS4P1, WTAP, NT5C1A, DEPDC1, COX20, MREG, RTL3, XYLB, SYNE4, TARDBP, NUP62, PPA1, CASP6,
ZDHHC13, THAP2, PBOV1, ELOF1, ZKSCAN4, CDKL4, CLEC4G, ZAR1L, SENP7, RAB3IP, PPARG, ZNF304, ZAN, IDI2, ZNF14, IFNE, INO80D, NUDCD1, DNAH11, LOC157562, LMBRD1, HDAC3, LOC729887, BGLAP, H2BC15,
UAP1, HEATR3, ZNF219, SLC22A14, ST7, DUSP12, EGFL8, PSD3, FEM1A, JTB, LOC100288798, DGKE, GRK4, AP4S1, LY6G6C, SLC26A1, ABCG4, TGM7, LOC649305, RNF148, HLA-DPB2, GEMIN7, MCEE, LINC01556, CASP8AP2,
MIR31HG, ZNF585A, CCDC12, DFFB, ZNF263, EIF2S3, TSTD2, BTN2A1, KIAA0087, MTFMT, VPS54, TIA1, TMEM105, MCPH1, RBM4B, ZNF543, SUGT1P3, HFM1, LOC100131289, OBI1, MKRN2, RPL21, C1QTNF2, QRICH1, TEX101,
PHIP, SNRPA1, PLCL2, LOC100287049, TMEM61, FKBP7, UQCC4, SRF, ZNF250, MIR124-1HG, H1-2, GOLGA6C, OIP5-AS1, TCAM1P, DAB1, CCDC138, LALBA, SLC35G2, STARD5, HIKESHI, ZNF677, EXOSC2, CBS, CBLB, CDH16,
YTHDC1, RPS10P7, WHAMMP3, CMTM6, CA10, NARS2, MFAP3, PRSS3P2, ACSF2, C11orf86, PRSS1, ZNF844, CYP39A1, RMND5A, SLC13A2, LGR4, SIRT1, PUS7, POLR3F, CEP57, TMEM218, TMEM109, ERCC4, PGBD1, RANBP1,
RBM27, KRABD1, KLHL3, CAPN8, MCTP1, ADORA2A-AS1, HSD17B1, SPEN-AS1, SMC5, HPX-2, EIF4B, THUMPD2, RFX7, EDRF1, C9orf72, PMS2P10, ZNF813, PLA2R1, CEP120, MTNR1A, RPL29P2, H2AZ1, SLC46A2, PRSS2, KDF1,
HSPB2, PDCD6IPP2, KIF20B, ASGR1, CENPC, KRTAP10-7, DDX20, KRT24, AP1S3, SMCHD1, LOC220729, RNLS, ACAD8, SLC24A5, TNFRSF18, IL15, USP44, PCID2, KBTBD7, ZNF44, ZNF420, RIOK2, MAGOHB, GCK, SLC41A3,
LIMA1, SPDYA, KDM4C, SRSF10, ZNF749, POLR2J4, CCDC177, IBA57, ATP11B, ZGLP1, ABCD2, ZNF786, FPR2, EIF3L, MUC5AC, PTPN2, TAS2R43, ELP6, CREBZF, HKDC1, ZSCAN10, COL13A1, CHSY1, CEP85L, CEP192,
POLQ, HMGN3, TIAM1, PIP4P2, OR6C2, RBKS, NEUROD1, KATNBL1, LCN8, ZNF700, TMEM14EP, STK38, CTSE, SPIN3, KRTAP5-3, LOC100130100, SOCS5, GABARAPL2, TAF5, DENND5B, FBXO4, SNRNP48, TAS2R30, RPL13AP20, NHEJ1,
CCDC144A, BBS10, ELF2, TENT4B, RAB28, MICB, STYX, METTL27, CASQ2, METTL18, COL8A2, LINC01011, PURG, FUT4, ZFP2, FUT9, ZNF726, ABCB10, SPTSSA, LINS1, SMCR8, EML5, KCNRG, EXOSC8, PRPF38B,
CDC7, PPIG, SH3GL2, PRIM2, DUS1L, RWDD4, DEFB123, OIP5, LIN37, PSG3, THOC3, RPL36AL, SPRR3, EEF1AKMT3, TAS2R14, WIPI1, ERGIC2, UBAC2, NGLY1, LINC00667, ERRFI1, SIDT1, TSC22D3, LRRC45, ZNF143,
P2RY8, TOP6BL, HNRNPA0, MED17, MINDY2, TREX2, PLG, PCGF1, DEFB4A, ALOX5, ECI1, KLHL28, MPZL3, CNOT2, DACT1, GTF2A2, H4C1, MEIS1, DOP1A, SKOR1, EXOSC7, CHRD, DENND4C, NUP54, HOMER3,
CNKSR1, PGAM2, SLC2A12, PRG3, PDIK1L, GGT6, CCR9, SCGN, NDUFB4, ZSCAN16, HINFP, ZNF582, SUPT16H, ZBTB18, FAM133B, ZNF501, INPP5A, EIF3LP3, HSD17B13, DHX29, H3C15, LATS1, COLEC11, PRKRA, JAML,
BNIPL, CCAR1, EPHB3, TMEM178A, SLC25A27, TMCO6, PIGS, TAS2R31, FRMD8, LRRC47, RNF111, HOOK1, URI1, CFAP299, MGAT4A, PATJ, CD40, MAP2K6, SNIP1, C16orf89, HDDC2, BTF3P11, CLHC1, RAB43, ITGB3BP,
GRID2, CAMK2N2, MLLT10, OR5C1, NAE1, RAD21, ZNF671, ZSCAN26, ALS2, SMC3, LOC100132705, SPRY2, TEKT4, CRY1, ING3, SELENOS, HNRNPR, CDH22, ALKBH4, GOSR1, MSANTD2, ARF6, ZNF772, MRPL32, PDC,
STAG2, PGBD3, ZNF521, RELA, RBMY1A3P, MFAP1, YIPF7, NDRG3, TOR2A, SF3B3, LCAT, FLJ37201, ATP2A3, ANKRA2, KANSL1L, LRRN4CL, PDE6D, TMEM209, PCDHGA11, MASP2, ZNF493, ZNF556, HNRNPDL, NREP, OSER1,
RAPGEF6, LOC644006, OR7G2, KLLN, KRTAP20-2, MED23, C8orf76, RPP14, NAB2, SLC27A2, RIC1, MLXIPL, GADD45G, RHBDL1, ANKRD18B, SIPA1L3, MITD1, METTL24, RPL29, GUSB, HNRNPA1P35, SPATA6L, CIDEB, HNRNPA3P1, TSLIG1,
FBXL22, MCU, PRRC1, LINC00623, CCDC28B, LETM2, HMGN4, LOC730268, SPRR4, KMT2E, NDP, SPRY3, LOC100131471, SRSF3, DPY19L1P1, RRP15, NACA4P, AFTPH, PPP6R2, PCK2, ENTR1, CCDC82, UBTD2, ATAD2B, WASF3,
CALB1, EPM2AIP1, TRIM67, HDHD5-AS1, CUL3, TAS2R13, SMDT1, SLC1A6, ZNF816, ITPR1, ITPRIPL1, KCNV2, EPB41, ZNF791, ZNF30, SSU72L6, CEP128, DCAF13P3, ADAM22, RPL23, ZNF407, SSPOP, PAN3, ALG10B, ARHGAP9,
SLC25A44, NR1D2, CAPN7, ZCCHC4, SPACA6, PLGLB1, CYB561D1, MAML3, KDM2B, NBPF15, CKS2, SPAG1, PPP1R15B, PUDP, MBL1P, SOX4, MIDEAS, BAGE3, CNOT6, GIT2, KRIT1, TDG, LRRC3B, PTPRR, RBM26,
ZNF354B, SMG1, RPS5, TRIM9, CDK16, SCUBE2, RGPD1, C3orf18, OR4A47, NUP107, CNOT6L, SNRNP40, ZNF280D, GLRX, FLJ42393, LINC01560, LIN7A, ZNF706, KIR3DL3, CCZ1B, NUP153, FSCN3, ENPP3, GALNT7, ZNF660,
ZNF670, SKA2, RAB27A, ATP6V1G2, CFAP298, DCLRE1B, KCNK1, HNRNPM, SYNGR4, HNRNPU, FRMD6, SLC36A3, GPRIN3, TMCC1, PYCARD, SFRP1, TRMT9B, ZNF770, MRPL58, ANKRD36C, PPT2, GPR19, KIF25, BRIX1, PTH2,
DDX50, COQ10A, INTS6L, H2AC25, LOC387820, DESI2, ZNF702P, PDCD6, ANKRD13B, THAP12, ZNF781, ZNF225, ZNF527, C5orf24, UPP1, NFKB1, MMADHC, GSTA4, NIPAL1, PKMYT1, RIT2, ZNF599, ZNF12, ARAP3, SMG1P1,
SLC25A43, EOMES, GABPB1-IT1, NUAK2, C17orf107, ZSCAN31, HNRNPA3, KRT18P55, SCNN1G, FEM1C, RP9, UPF3B, ARSK, NPM1, ABCD4, TOP2B, HSF2, AMDHD1, PHF20L1, TTC31, CDC42EP4, RPL27A, TMEM39A, PPHLN1, TRAPPC8,
PCDHA11, ZFC3H1, COX17, CCL27, P3H1, CPSF6, ARL5A, LUC7L3, CLK4, COLQ, ZIC4, RPS15A, LONRF3, DYNLT2, GRPEL2, NR3C1, ZNF251, MPV17L, ZBTB14, COIL, TMPO, ZFAS1, PHTF1, ZNF273, CEMIP2,
CAMK4, LOC256374, STXBP5L, PROSER1, HYCC2, LINC00334, KBTBD4, FAM50B, CCDC144NL, EPHB1, CRYGS, CERKL, MOV10L1, LOC114224, CLMP, PIP5K1P1, FAM222A-AS1, RPL3P2, KCNN2, FHIP1A, KLHL34, CTDSP1, BBC3, SNRPD1, SLC4A5,
KRTAP10-3, SLC25A17, XRN1, SCNN1D, GABRB2, IQSEC3P3, RASGEF1C, SRSF1, BTBD3, SEPTIN7P9, PKN2, ARMC7, TRIM13, ALG6, BAZ1B, GLCE, ZNF576, ZNF600, TRIM32, UMPS, ZIC3, FSD2, SOCS1, RBM48, CARS2,
BCL7A, ZSCAN9, ITFG2, LAMC1, RPL13, PCDHGB6, PAFAH1B3, PCF11, ABCC5, ZSWIM3, DHX15, GTF3C2, ZNF880, TRANK1, TBCK, GCNT2, ZNF845, C2CD5, CARNMT1, SNRNP35, H3C13, PIWIL4, H3C8, SENP1, RBP2,
INTS6, SNX14, RAET1K, TRA2B, ZNF567, GSE1, NOL11, H2BW2, MIER3, NKAIN1, PSIP1, TBC1D31, RANBP10, WDR33, MCM6, RNF152, MORC3, ZNF441, PLAGL2, TAS2R45, APMAP, CTAGE10P, ZNF627, RPS6KB2, RINT1,
LOC100129138, CPVL, ZNF137P, DAND5, NHLRC2, TPTE2P1, ZNF678, MROH1, XRN2, RPL36A, REPS1, LCOR, CCT7, FAM135A, HROB, TMLHE, SYCP2L, ZBED8L, TRIM52, NT5C3A, ALPL, MTERF1, MRPL45, CHTOP, ZNF792,
PARD6A, SLC35A3, PCDHGB4, RICTOR, RUMY4, SIRAL2, ETV1, MAPK9, CNPY1, ZRANB1, RNF146, CYP1A2, TFAMP1, OR1D2, PXN, ZNF620, H2BC14, VAMP4, OSGIN2, BHLHE22, BCORL1, PRO2012, TDRKH, DNASE1L3, GPR171,
DCAF15, CHD2, HNRNPH3, VN1R1, PLEKHA8, ARRDC3, RALGAPA1, C8orf58, OR13J1, INIP, REL, AGBL3, ZFP82, PTK7, PTCHD1, PGM5-AS1, PAK5, SEL1L3, CEP89, ZNF274, FBXL12, KAT7, TOB2P1, H2BW4P, CLUHP3,
SLC45A1, FZD7, ST20-AS1, AQR, AQP3, LTA4H, MSLN, LOC100289230, GLCCI1, UHRF2, HPCAL1, MAB21L1, RNF168, PURB, ALG2, EPC2, CMTM2, USP28, RPS24, LOC100130285, STAG1, SULT1A2, RCE1, SPOP, SURF2,
RCOR3, CHN2, GPATCH1, SPMIP4, DNMBP, H4C4, CAMSAP1, H2BC8, H3Y1, NUPR2, ZNF142, RFXAP, PRSS36, TIMM23, PIAS4, RRAGD, MYT1, ALX3, SPHAR, CACNB4, NOAZFP, L2HGDH, CDKN2A, COMMD2, SMAD1,
CLK2, ZIC5, ORC6, LGALS13, MBTD1, LINC00442, RARS2, ZNF345, DIPK2A, FAM226A, CRYZL1, MGAT1, MICU3, TSEN2, ZIC1, KCNJ13, IQUB, RNF122, DBIL5P, LRG1, CDKN2C, INTS4P2, FGL2, INE1, ZNF283,
EIF2A, NEMP1, OR10K1, ZBED8, LOC441204, PECR, PPM1B, AEBP2, CUZD1, ZNF211, CBLN1, TTC17, YY2, SNRK, ZNF524, MYCBP, ZNF8, ZNF562, LOC728637, RBM39, GGH, CAPN10, SAMD14, DCUN1D2, NBPF1,
PCGF3, ZNF256, TLR9, CES3, FBXO31, SMN2, PLPP6, RPL18, AMELY, PALB2, EN2, THAP7, IGFBP5, SLC37A3, TPCN2, ZNF605, FDXR, USP47, LOXL2, DNA2, NSA2, SNRPB, RAX2, XPA, ITGA2B,
RPL18AP3, PRAC1, ERVW-1, PROM2, AQP7, ANKLE1, LINC00115, ZBTB8A, ARFGAP3, POLR2K, VCPKMT, TMUB2, EIF1B, GARNL3, QRICH2, ESCO1, ZCCHC10, ZBTB6, ABHD14B, H1-4, PRKAB2, POU2F1, PIGZ, MGA, PEX13,
COL8A1, EEF1G, RSBN1, CHD9, IREB2, CACNG2, DCP2, TSPAN32, OR6T1, LYZL6, RUNX1T1, ZNF175, FSTL5, MICU1, ZNF696, ZNF281, FUT2, SERBP1, RPF1, MACO1, ZNF644, ITGAE, TDRD6, PCCA, CTCF,
TSTD3P, TLCD3A, SPATA9, NRG2, MIOS, RMND1, U2AF1, LIPJ, DIS3, EZHIP, PCDHB18P, OR6N1, AMHR2, PCDHA5, HSCB, HNRNPD, LOC100287430, RFC3, PYM1, SETD2, ABHD16A, LOC554206, KNSTRN, CCDC117, TAMM41,
NTM, PDRG1, ZNF680, H2BC10, UPK3A, ZNF544, CWC25, RIOK1, PCDHGB7, SCGB2B2, TSPAN9, DHRS13, SNED1, MINAR1, UIMC1, TARS1, FAM131C, KIT, MGC27382, ZNF141, ZBTB35, LOC728175, EPC1, LOC392145, ZP3,
SAAL1, KHK, WDR89, FAM185A, RAB37, ALOX15, ORAI3, ZNF253, C12orf56, CSTF1, TRA2A, RAF1, CD1B, C2orf42, NGFR, IPO5P1, MORN1, MYD88, ERP44, FAM106A, BCL6, MON2, ZNF589, HAUS3, ZC3H11A,
RPL13AP6, PRR15L, NRIP2, KCNJ3, CCDC18, SYNGR1, ZFYVE28, AMH, LSM2, EPOR, TAS2R20, LSM14A, PGM1, CT45A3, NRG4, MEPCE, TAS2R5, ERC1, VPS26A, PRR35, CAPN15, SLC25A38, OR2A12, SLC37A1, USP32P2,
KRT32, PATL1, SPINK6, HEATR4, GRIK2, LOC100134173, CHD7, CREB1, MPP3, ZNF776, LRRC37A4P, PLPP5, MTSS1, TRAPPC11, EZH1, LEO1, SESN1, PRPSAP2, ZRSR2, DPF3, DNASE1L2, RAB12, SNRPN, IL7, SP4,
ZNF79, UNC79, YOD1, FCHO2, CHD1, ST18, TLL1, ZNF439, RBM14, USP15, H3-3B, ARHGAP29, PWWP2A, HMGXB4, KRTAP10-1, MBTPS2, SLC35F3, TMPRSS9, PDCD2L, SNRPG, FADS6, LIPT1, TGS1, ZFAND4, RPL13P5,
ST7-AS1, NAA15, OR5H1, ZNF780A, RPL32P3, CES2, PCDHGC4, JMJD1C, TTF1, C22orf31, IK, C3orf62, SYNE2, ZNF418, SLC16A13, ZNF32, PRPF38A, ATN1, ZNF740, ZNF655, EEF1AKMT2, CBFA2T3, ARHGEF39, COL21A1, CSNK1A1,
RGN, ZNF616, GCOM1, GP6, HMGN1, LOC339059, ZNF699, ARID3C, RASL11B, ADAMTSL1, OR5B17, CEP152, ABCA7, NFATC3, ZFPM2, UCKL1, PDE9A, CTSF, FBXO22, RACK1, PIM1, ERN2, NCK2, RPL3, EFCAB7,
ANKRD39, UCP3, ZFX, MTERF4, TRPM3, ZFTA, KANSL2, MRPS5, MCM5, INO80, GFOD2, SLC25A41, MUTYH, ZXDB, KRT18P65, B4GALT1, DISP2, DANCR, SRSF9, SHCBP1, WWOX, ZBTB46, TRNAU1AP, ARID4B, RSF1,
ZC3H18, PRSS30P, AIP, TUB, SHROOM3, NUP205, KRT31, KIAA1143, ZNF566, LHX1, SNRPF, CHRNB3, PNISR, FZD6, CCDC120, ARNT, CD70, FOXJ2, MCM8, HERC2P4, VPS45, SLC22A5, RSL1D1, GPSM1, ZNF555,
CPN1, PPP4R3B, ARVCF, HYMAI, SLC16A9, TRABD2B, TBC1D3F, MZT1, TRIM72, GALNT9, ZNF383, RPL30, CCDC107, RPL13AP5, KRTAP4-11, CTDSPL, POP1, HLTF, DCAF8L1, FAM117A, APRG1, ATAD5, BICRAL, C18orf15, CLVS2
